Organism: Homo sapiens
Source: Harmonizome dataset COSMIC Cell Line Gene Mutation Profiles
Set type: cell line
Association: gene-cell line associations by mutation of gene in cell line
Measurement: gene mutation by data aggregation

Genes (562):
GRAMD1A, LAMA1, HOMEZ, SPDYE1, ZKSCAN7, SLC25A19, TBC1D5, ABCG8, ENTPD6, VPS16, GTF2H4, PKN3, SLC18A1, FLG, ABCA7, ESRRA, PSMD14, INTS1, ROBO2, MYH9, MAP1B, KRTAP5-2, DDX12P, MAOA, NBPF10,
SGK2, NXPE3, FAM163B, KLHL20, CCNE2, PIK3C3, SPOCD1, ZFP28, DPP10, POGZ, UPF1, LMAN1L, ZNF366, SULT1B1, CD1B, PCDHGB7, KANSL2, ELL2, TGM5, PPFIA2, PHF21B, ACTN2, ZNF621, GAPDH, KMT2A,
CHD1, MINAR1, DMP1, UBXN6, TMC3, GNE, CDKAL1, KIAA0319L, XPO4, MYO9B, PLAAT5, TAS2R5, BLTP1, YBX2, MSH6, CHD9, SMPD1, OPLAH, NFATC1, PRDM11, POP1, FICD, SLC19A1, ACAD10, OR52K2,
PRR13, YARS2, PRKCI, ANAPC1, CROCC, KRT39, COL6A6, TCHH, LRP4, CDHR5, OR4N4, ARHGAP6, MICAL2, GABRQ, CCDC80, ANKRD20A4P, CES4A, CIMIP2A, ZZEF1, ATAD3B, MAF, LRRC7, TM9SF4, GNG12, RAPGEF1,
C5AR1, PTPRU, LCE1B, NLGN1, OR8B4, OR1E2, LDLRAD3, TNXB, EIF4E1B, DLX3, APOL5, UBE3A, MBTPS2, NOG, NFE2L3, TBC1D4, KMT2C, CLU, SPIN1, SPATA31F2P, CNOT12, MUC12, FGD3, SLC43A1, TFCP2,
TUB, GPALPP1, SPRY2, ZNF407, PIGR, CAPZB, NRDC, RNF34, ADAMTSL2, TMEM169, FBXW10, RALGAPA2, TNRC6A, CCDC50, ZNF273, PLXNB2, KRTAP4-4, CYP2C8, IQSEC1, DCHS2, OBSCN, GUCA1B, ABCC5, TLR6, BTNL9,
INHBA, TNRC18, PAXBP1, COQ9, ANKEF1, CHIT1, CLUH, GMPPB, HLA-C, APBA3, RMND5A, SEMA3C, ZNF354C, CIC, CILP2, MAGT1, CENATAC, NAIF1, ICAM5, CDO1, ITGA3, SLC9C1, UPF2, DISP1, TBX18,
SLC12A2, KIAA1671, SASH1, NEIL3, ANPEP, HPS4, FCRLA, TENM4, HSPG2, GRM5, SLC16A5, NR3C2, RDH13, RAP2C, MRC2, RPS6KA5, TMEM239, ANKRD13D, PDCL2, ZNF534, CD33, KCNJ2, PAPOLB, EHBP1L1, SEC31A,
DUSP22, IFT172, DYRK1A, ATG2B, SIRPB1, RAB8A, TMEM175, ITGA7, DTX3L, NAPRT, NUP153, BTBD7, CYB561, ACSL5, KIR3DL2, TECPR2, ARHGAP18, GASK1B, CHRNA1, SCN2A, DNAH10, MET, PKDREJ, CRIPAK, LAMB2,
AMIGO1, POLR3A, ELP1, HRNR, WNT5B, LSG1, IGSF23, E2F2, SAMD1, ZSCAN5DP, ABCA9, ATE1, KIF4B, ACOT11, SLC25A52, DISP3, RIN2, EP400, OTOG, CCDC191, CECR2, EPN2, CSMD1, BICC1, IRF2BP2,
SMAD1, ADAMTS20, ZER1, AKR1B10, ANK2, TTN, HSD17B1, PCLO, SELPLG, EP300, CFAP43, ALLC, GIGYF1, ANXA10, DPM1, MEGF10, ATRN, ANXA1, FLNA, APOL3, KIR2DL4, CXCR3, SERPINA7, RBP3, TRIM64B,
DST, CDKL1, DNAH14, SLITRK5, OFCC1, KLK14, PELI3, RUNX1T1, CAPN11, ARHGAP32, SPTA1, LY75, ZNF333, NUP160, FMO6P, MYO10, SH3TC1, TIMELESS, TXN, TMEM67, EPPK1, RANBP2, ADGRV1, PLS3, CFI,
PEA15, FOLH1B, KRAS, GRIA2, COL10A1, DNAH11, PDE1C, SERPINB5, UPF3B, ALPP, ARL4AP1, CPA6, MRTO4, SAMD9, RCN1, PRSS1, PRB2, OTUD7A, TRIM41, PBX1, ANKRD36C, TMPRSS7, GMEB2, ERICH1, DTX2,
SREBF2, NEK9, DNAH3, CEP89, LONP2, TNIP3, FGFR2, NPY4R, RRBP1, BCOR, KRT33B, RIMS1, CCDC110, SERPINF2, LRRTM4, MYO1A, CYP4F12, MUC4, CTSB, SPRY4, PTH, RYR1, CEP104, SYTL2, OR14A2,
MKI67, OR4S2, SSU72, ATP9B, RAB11FIP1, NBPF9, SLC7A13, BRD9, LGALS9C, ZPBP2, GSN, ALCAM, RAI14, SPNS2, FEM1A, SYNPO, HYKK, TRAPPC2B, OR5H15, KRTAP5-9, XPA, UTP4, ZNF581, NOC2L, PLEKHH2,
PTCD2, TRAF3, WBP1L, NHSL1, OR52M1, SLC4A9, USP33, ATP6V1F, ERN1, AGBL2, MCFD2, SYTL5, KDELR2, CEP290, HIVEP2, KRTAP5-5, RELCH, DNAH17, KIR2DS4, SMR3A, NSUN3, LRRC32, MMP26, SLC5A10, DNAJC16,
PRELID2, MAPK12, MUC16, TOGARAM2, EGFR, RFX1, ATG9B, MLLT1, HSPA1B, ZFAT, PDIA6, LARGE1, WBP2, FARP1, OFD1, PRKAA2, GRID2IP, SYCP2, SERPINB2, CYC1, INPPL1, SUPT6H, ADORA3, RBM38, RASSF7,
DOCK7, PDE6B, CACNA1B, MMGT1, MMAA, VEGFB, RNF4, OR2V1, CNMD, ESYT1, ADGRL1, HYDIN, PDZD2, CPAMD8, SLC12A4, EEF1D, TRIM67, CUL1, OGDHL, LAG3, GPR12, CYP2E1, MGA, SH3PXD2A, FIG4,
ABCD4, PLIN4, SAMD9L, FHAD1, ZNF382, TRAF2, FRG2C, SERPINE2, YY1AP1, SDF4, POLI, MYH11, PTPN12, JMJD6, USP32, CELA3B, ERVFRD-1, ADGRB1, OR2A7, ORM2, PLXNC1, ZNF536, OAS3, FMO5, UPB1,
CCDC141, ARSA, ANLN, ANKRD30BL, GSPT2, PDIA5, IGFN1, SACS, TMEM52B, FNDC8, RPL14, PODXL, PLK4, APPL2, MAP4, PHLDB2, LDLR, RSBN1, MYO9A, ZNF626, DRC5, DNAJB12, PNLIP, SIK1, CFAP57,
SLC16A4, DMXL1, DLK1, CACNB4, LOXHD1, PLEC, ZNF814, ACMSD, THBS3, PAPPA2, AFM, KRTAP10-11, FIP1L1, NSD2, TENT5C, GBP5, REST, ZNF107, POLR1E, USP31, KIR3DL3, LHFPL1, ZMYND15, DNAH12, BIRC6,
ALDH18A1, CD1D, FHDC1, LYST, CACNA1D, ITPA, PSG1, TNFRSF6B, ETV7, GUCY1A2, THADA, MAP3K2, FAM168B, MYT1L, LTB, LMX1A, RNF180, RPSA, CYP11A1, KCNT1, PCGF2, ULK2, KIAA0319, OR10G4, HSD17B11,
PCDHA5, ELOA2, KCNJ12, HTR3E, FOXM1, CMTM4, FAM151A, ITIH1, PBX2, KRTAP10-2, SSH3, GOLGA8R

Gene list: MM1S
Human B lymphoblast multiple myeloma cell line. (BRENDA Tissue and Enzyme Source Ontology, BTO_0003933)
